Organism: Homo sapiens
Source: miEAA, HMDD precursor

microRNAs (5):
- hsa-mir-221
- hsa-mir-34a
- hsa-mir-223
- hsa-mir-21
- hsa-mir-142

microRNA set: Peritoneal Fibrosis
